Structure: A1-7 ventral acute muscle cell
Species: Drosophila melanogaster
Database: Alliance of Genome Resources curated wild-type expression
Description: Any muscle cell (FBbt:00005074) that is part of some A1-7 ventral acute muscle (FBbt:00058424).
Identifier: FBbt:00000594
Synonyms: A1-7 VA cell
Parent terms: is a ventral acute muscle cell; is a A1-7 acute muscle cell; is a SN innervated muscle cell of A1-7; part of A1-7 ventral acute muscle
Child terms with annotated genes: muscle cell of A1-7 ventral acute muscle 1 (4); muscle cell of ventral acute muscle 3 (5); abdominal 1 ventral acute muscle cell (5); abdominal 2 ventral acute muscle cell (3); abdominal 7 ventral acute muscle cell (5); muscle cell of ventral acute muscle 2 (14)

Genes expressed here (1):
- ap (apterous): (embryonic stage 15, in situ reporter) PMID:21179520; (embryonic stage 17, in situ reporter) PMID:21179520; 2 more

Further genes annotated to more specific terms (13):
- bon (bonus)
- Con (Connectin)
- htl (heartless)
- ko (knockout)
- Kr (Kruppel)
- Mp20 (Muscle protein 20)
- mspo (M-spondin)
- mtSSB (mitochondrial single stranded DNA-binding protein)
- nau (nautilus)
- Pax (Paxillin)
- Poxm (Pox meso)
- sd (scalloped)
- slou (slouch)
